Gene list: BL4731 (ATXN2)
Species: Homo sapiens
Database: Harmonizome dataset NURSA Protein Complexes
Set type: protein complex
Association: protein-protein complex associations by identification of protein in complex recovered using IP-MS
Measurement: protein complex by immuno-precipitation followed by mass spectrometry

Genes (46):
- ACTB (actin beta)
- LSM12 (LSM12 homolog)
- POLDIP3 (DNA polymerase delta interacting protein 3)
- TOP2A (DNA topoisomerase II alpha)
- TUBB4B (tubulin beta 4B class IVb)
- HSPA8 (heat shock protein family A (Hsp70) member 8)
- DSP (desmoplakin)
- HSP90AB1 (heat shock protein 90 alpha family class B member 1)
- DOCK1 (dedicator of cytokinesis 1)
- TOP2B (DNA topoisomerase II beta)
- PABPC1 (poly(A) binding protein cytoplasmic 1)
- STK4 (serine/threonine kinase 4)
- HSPA1A (heat shock protein family A (Hsp70) member 1A)
- ATXN2 (ataxin 2)
- GAPDH (glyceraldehyde-3-phosphate dehydrogenase)
- TUBA1C (tubulin alpha 1c)
- PRPF19 (pre-mRNA processing factor 19)
- MKI67 (marker of proliferation Ki-67)
- DDX5 (DEAD-box helicase 5)
- PCBP2 (poly(rC) binding protein 2)
- HNRNPU (heterogeneous nuclear ribonucleoprotein U)
- HSPB1 (heat shock protein family B (small) member 1)
- KDM5C (lysine demethylase 5C)
- RASSF5 (Ras association domain family member 5)
- DBT (dihydrolipoamide branched chain transacylase E2)
- TUBB (tubulin beta class I)
- HSPA5 (heat shock protein family A (Hsp70) member 5)
- DLST (dihydrolipoamide S-succinyltransferase)
- PCMT1 (protein-L-isoaspartate (D-aspartate) O-methyltransferase)
- EEF1A1 (eukaryotic translation elongation factor 1 alpha 1)
- LMNA (lamin A/C)
- HNRNPK (heterogeneous nuclear ribonucleoprotein K)
- ENO1 (enolase 1)
- NUMA1 (nuclear mitotic apparatus protein 1)
- PCBP1 (poly(rC) binding protein 1)
- DLAT (dihydrolipoamide S-acetyltransferase)
- SHROOM3 (shroom family member 3)
- DCD (dermcidin)
- CLCF1 (cardiotrophin like cytokine factor 1)
- RPL7 (ribosomal protein L7)
- MCCC2 (methylcrotonyl-CoA carboxylase subunit 2)
- CYP2W1 (cytochrome P450 family 2 subfamily W member 1)
- FHL3 (four and a half LIM domains 3)
- PTBP1 (polypyrimidine tract binding protein 1)
- DACT2 (dishevelled binding antagonist of beta catenin 2)
- FLNA (filamin A)
